Organism: Homo sapiens
Source: Probes & Drugs

Targets (8):
- KMT2A (lysine methyltransferase 2A): biochemical pActivity 4.9
- LEF: biochemical pActivity 5.2
- TSHR (thyroid stimulating hormone receptor): biochemical pActivity 4.6
- NPSR1 (neuropeptide S receptor 1): biochemical pActivity 5.0
- HTT (huntingtin): biochemical pActivity 4.65
- MAPT (microtubule associated protein tau): biochemical pActivity 5.1
- ALDH1A1 (aldehyde dehydrogenase 1 family member A1): biochemical pActivity 4.9
- MEN1 (menin 1): biochemical pActivity 4.9

Compound: PD232947
